Organism: Homo sapiens
Source: Harmonizome dataset GeneRIF Biological Term Annotations
Set type: biological term
Association: gene-biological term associations from literature-supported statements describing functions of genes
Measurement: association by literature curation

Genes (10):
ACKR1, AFM, APCS, C3, CXCL12, F3, F7, HPSE, ICAM1, JAM3

Set: extravascular
